Organism: Gallus gallus
Source: Gene Ontology annotations
Aspect: molecular function
Evidence codes: IBA biological aspect of ancestor; IEA electronic annotation; ISS sequence or structural similarity

Genes annotated directly (4):
- TOE1 (target of EGR1, exonuclease): enables, IBA; IEA
- RBMXL1 (RBMX like 1): enables, IBA
- LOC422214 (nuclear cap binding protein subunit 2, 20kDa): enables, ISS
- SNRNP35 (small nuclear ribonucleoprotein U11/U12 subunit 35): enables, IBA

Genes annotated directly: enables, IEA (5):
- CDK9 (cyclin dependent kinase 9)
- CCNT1 (cyclin T1)
- GEMIN5 (gem nuclear organelle associated protein 5)
- HNRNPU (heterogeneous nuclear ribonucleoprotein U)
- HEXIM1 (hexamethylene bisacetamide inducible 1)

Further genes annotated to more specific terms (21):
- C9orf78 (C9orf78 homolog)
- CCNT2 (cyclin T2)
- COIL (coilin)
- EFTUD2 (elongation factor Tu GTP binding domain containing 2)
- LARP7 (La ribonucleoprotein domain family member 7)
- LOC112530002 (U4 spliceosomal RNA)
- LSM10 (LSM10, U7 small nuclear RNA associated)
- LSM11 (LSM11, U7 small nuclear RNA associated)
- LSM4 (LSM4 homolog, U6 small nuclear RNA and mRNA degradation associated)
- METTL16 (methyltransferase like 16)
- PRPF4 (pre-mRNA processing factor 4)
- PRPF8 (pre-mRNA processing factor 8)
- RBM22 (RNA binding motif protein 22)
- RBM41 (RNA binding motif protein 41)
- RNPC3 (RNA binding region (RNP1, RRM) containing 3)
- SART3 (squamous cell carcinoma antigen recognized by T-cells 3)
- SF3B3 (splicing factor 3b subunit 3)
- SNRPA1 (small nuclear ribonucleoprotein A')
- SNRPB2 (small nuclear ribonucleoprotein polypeptide B2)
- SNRPC (small nuclear ribonucleoprotein polypeptide C)
- TROVE2 (TROVE domain family member 2)

GO term: snRNA binding
Binding to a small nuclear RNA (snRNA).
Identifier: GO:0017069
Synonyms: small nuclear RNA binding
Parent terms: is a RNA binding
Child terms with annotated genes: U6 snRNA binding (8); U1 snRNA binding (4); U2 snRNA binding (4); U4 snRNA binding (3); U4atac snRNA binding (1); U5 snRNA binding (3); U6atac snRNA binding (1); U12 snRNA binding (2); U7 snRNA binding (2); 7SK snRNA binding (5)
